Term: B-lymphocyte cell line
Species: Homo sapiens
Database: TISSUES (Jensen lab), knowledge channel; confidence from 1 to 5
Identifier: BTO:0001522
Aspect: BrendaTissueOBO

Genes annotated directly: confidence 4, UniProtKB-RC (269):
RDH14, SYK, ARHGEF1, LPXN, TTC9C, NEIL3, MRPL19, JUN, DCAF1, MIA2, BAK1, HCK, RUNX1T1, TCL1A, GLRX5, MSC, STAP1, TNFRSF13B, FBXO44, ZNF148, CD74, RPS3A, BLM, PSMB10, PIAS4,
SOCS1, TOR2A, PPP1R8, GBE1, DEFB119, COX4I1, ZNF581, ST6GALNAC4, SEC22C, ZNF20, STK17B, ALDH5A1, GIT2, RUNX1, IMPDH2, SCYL3, DUSP2, USF2, STX5, DEFB106A, SUN2, CRLF3, FCMR, ABI3, HLX,
PFDN5, PIAS1, RPS11, GIMAP5, BARD1, RTN4IP1, HACD3, USP4, FCER2, BIK, PAPOLA, TIGAR, SMC3, SPIB, POU2F2, SLC7A7, AIP, MX1, GDE1, MZB1, RGS1, ZFP69B, TMC6, ECPAS, CD27,
IGBP1, PLAGL2, BCAP31, UBQLN2, SEPTIN1, MAPK14, ENSA, SQSTM1, MMP9, WDFY4, ZKSCAN4, ISG20, WBP1, CDCA4, TMEM126B, XPA, ATP6V1H, SEC24B, STAT1, DAZAP2, SMIM29, CD70, ZBTB32, ING4, HLA-DRB1,
VDAC2, PCTP, PYM1, CR2, MECOM, TIMMDC1, EPHX2, RPS17, NOSIP, SEC23A, CD38, NIPA2, RACK1, RPL37A, TPRG1L, MTFP1, SMAP2, FUCA2, NFATC1, PARD6A, VDAC1, DEFB127, RPL7A, RHOH, IL13RA1,
NRL, LSM7, HSH2D, GPSM2, PLD4, MYO1G, FAHD2A, NOP10, BLNK, DGUOK, GNLY, ZMPSTE24, BTRC, PKN2, PHF11, E2F5, CLECL1, CCNQ, PARP3, BMF, RAB30, GPR132, PLEKHF2, EAF2, RPIA,
SYTL1, IL21R, PI4KA, ME2, UCP2, PLD2, PLSCR3, COPZ2, INPP5D, MTOR, IL1R2, RFXANK, PPM1J, G3BP2, IBTK, EXOSC5, HDAC7, ZDHHC16, DRAP1, EFCAB11, PPIG, LTA4H, ITCH, EFNA4, DCAF6,
GPSM3, SC5D, RPF1, TRMT2A, LPAR5, CCL3L1, CFAP36, DNAAF10, SYNE3, CTBP1, SEC23B, CHP1, PUM3, SIGLEC10, TFEB, SYNGR3, RPL28, MALT1, PRAF2, XBP1, PARP9, B2RA73_HUMAN, BEND5, PLA2G6, CNNM2,
BAX, BPNT1, BNIP3, VAMP4, WIZ, UBA7, CASP8, AP4S1, IL2RG, HSPA9, VAPA, SLX1B, MOSPD3, AICDA, SH2D2A, HMGA1, DEFB125, CPTP, MRPS6, NKAP, RNPS1, MS4A1, IL7R, RRP36, UBQLN1,
DOK3, PSME3, LILRB1, DEFB106B, CCT6A, RINT1, ALOX12B, CD83, PDCL3, CD19, LRR1, SLX1A, ERBIN, ADH5, DGLUCY, ARSA, MEMO1, SNAP23, NFKBIE, EBI3, DEFB118, CTBP2, SUV39H1, ZNF688, HOPX,
ITGB3BP, SSR1, CCL3L3, SEC24A, PIAS2, SSRP1, ANK1, BANK1, CD48, RNASEH2C, ACTG1, ZNF837, CCNE2, BAP1, PICK1, SAE1, RPS28, CHMP4A, SELENOH
